Gene list: Human T-cell leukemia virus type 2
Species: Homo sapiens
Database: Enrichr library Rare Diseases GeneRIF ARCHS4 Predictions
Set type: genes associated with a disease
Resource: https://www.ncbi.nlm.nih.gov/gene/about-generif

Genes (200):
ACOD1, ACSL1, ADGRE2, ADORA2A, ADPRH, AMPD3, APOL6, ARHGAP31, ARID5A, BATF, BCL2A1, BCL3, CCL3, CCL3L3, CCR5, CCR7, CCRL2, CD274, CD4, CD40, CD48, CD53, CD68, CD80, CD83,
CH507-9B2.1, CMPK2, CTSZ, CXCL3, CYTH1, DHX58, DOCK2, DOT1L, DRAM1, DTX3L, DUSP2, DUSP5, EHD1, ELF4, ELL, EMILIN2, EPSTI1, FFAR3, FMNL1, FMNL3, FNBP1, GADD45B, GBP1, GBP2, GPR132,
GPR84, GRAMD1A, GRN, HAPLN3, HCK, HCLS1, HELZ2, HIVEP2, HLA-A, HLA-B, ICAM1, IER3, IFI35, IFI44, IFIH1, IFIT3, IL10, IL10RA, IL15RA, IL1B, IL1RN, IL27, IL2RA, IL4R, IRAK2,
IRF1, IRF5, IRF7, IRF9, ISG15, ISG20, JAK3, KDM6B, KLF13, KMO, LACTB, LAP3, LAPTM5, LCP1, LCP2, LGALS9, LILRB1, LILRB2, LILRB4, LITAF, LPXN, LYN, MAN2B1, MAP2K3, MAPKAPK2,
MCOLN2, MGAT1, MMP19, MOB3C, MSC, MX1, MX2, MYO1G, MYO9B, N4BP1, NCKAP1L, NEURL3, NFKB1, NFKB2, NFKBIE, NINJ1, NIPAL4, NLRC5, NOD2, NR4A3, OAS1, OAS2, OAS3, OASL, OGFR,
OSCAR, PARP10, PARP12, PARP14, PFKFB3, PIK3AP1, PIK3R5, PILRA, PIM3, PLAUR, PLEKHO1, PML, PPP1R18, PRKCD, PTGS2, PTPN1, PTPN6, RAB35, RAPGEF1, RASSF5, RELB, RFTN1, RHOG, RIPK1, RNF19B,
RNF213, RSAD2, RUNX3, SAMD9, SAMSN1, SBNO2, SERPINB2, SHFL, SIGLEC1, SLAMF1, SLAMF7, SLC15A3, SLC2A6, SLC43A2, SOCS1, SOCS3, SOD2, SPHK1, SQOR, SRC, STAT1, STAT5A, STAT6, STX11, SUSD6,
TAP1, TEP1, TICAM1, TLR2, TNF, TNFAIP2, TNFAIP8, TNFRSF14, TNFRSF1B, TNFSF9, TNIP1, TNIP3, TRAF1, TRIM21, TRIM22, TRIM25, TRIP10, TSPAN33, TYMP, UNC93B1, USP12, VAV1, WIPF1, ZC3H12A, ZNFX1
